Organism: Xenopus laevis
Source: Gene Ontology annotations
Aspect: molecular function
Evidence codes: IEA electronic annotation

Genes annotated directly (1):
- coq7.L (coenzyme Q7 homolog, ubiquinone L homeolog): enables, IEA

Further genes annotated to more specific terms (11):
- fmo3.L (flavin containing dimethylaniline monoxygenase 3 L homeolog)
- nos2.S (nitric oxide synthase 2 S homeolog)
- mical2.S (microtubule associated monooxygenase, calponin and LIM domain containing 2 S homeolog)
- nos1.L (nitric oxide synthase 1 L homeolog)
- fmo5.2.S (flavin containing dimethylaniline monoxygenase 5 gene 2 S homeolog)
- fmo5.L (flavin containing dimethylaniline monoxygenase 5 gene 1 L homeolog)
- nos3.L (nitric oxide synthase 3 L homeolog)
- nos2.L (nitric oxide synthase 2 L homeolog)
- mical2.L (microtubule associated monooxygenase, calponin and LIM domain containing 2 L homeolog)
- fmo5.2.L (flavin containing dimethylaniline monoxygenase 5 gene 2 L homeolog)
- fmo2.L (flavin containing dimethylaniline monooxygenase 2 L homeolog)

GO term: oxidoreductase activity, acting on paired donors, with incorporation or reduction of molecular oxygen, NAD(P)H as one donor, and incorporation of one atom of oxygen
Catalysis of an oxidation-reduction (redox) reaction in which hydrogen or electrons are transferred from NADH or NADPH and one other donor, and one atom of oxygen is incorporated into one donor.
Identifier: GO:0016709
Parent terms: is a monooxygenase activity; is a oxidoreductase activity, acting on paired donors, with incorporation or reduction of molecular oxygen
Child terms with annotated genes: N,N-dimethylaniline monooxygenase activity (5); nitric-oxide synthase activity (4); trimethylamine monooxygenase activity (2); hypotaurine monooxygenase activity (1); F-actin monooxygenase activity (2)
